# interleukin-12 complex

Organism: Danio rerio
Source: Gene Ontology annotations
Aspect: cellular component
Evidence codes: IBA biological aspect of ancestor

A protein complex that is composed of an interleukin-12 alpha (p35, product of the IL12A gene) and an interleukin-12 beta subunit (p40, product of the IL12B gene) and is secreted into the extracellular space.

Genes annotated directly (1):
- zmp:0000001127 (zmp:0000001127): part of, IBA

Identifier: GO:0043514
Synonyms: IL-12 complex
Parent terms: is a extracellular protein-containing complex
